Transcription factor: DLX2 (distal-less homeobox 2)
Species: Homo sapiens
Database: ChEA3 tissue library, upper GI
Content: genes co-expressed with the factor in samples of this tissue

Co-expressed genes (300):
TLX3, NICOL1, MYEF2, SYT1, DPYSL2, BEX1, GNG3, ELAVL3, TUBB3, STMN4, UCHL1, FBP1, CELF3, PHF21B, TUBB2B, ELAVL4, MLLT11, PCSK1N, RAB3C, GAP43, CXXC4, TUBA1A, RP3-384D21.2, GAL3ST3, ASCL1,
VSTM2L, TMEM178B, TUBB2A, CKS1BP7, PHOX2A, RAB6B, DYNC1I2, STXBP1, ARHGDIG, DPYSL3, FSTL5, FXYD7, RTN1, TRIM36, MACIR, C2orf80, PKIA, AKAP6, BEX2, ATP6V1G2, SYT11, CADM1, SGIP1, SNAP25, SV2B,
HMGB1P31, AC005014.5, RP11-841C19.1, MARCKSL1, CHRNA5, FIMP1, NCAM2, ATCAY, RP11-231N9.1, RIMS3, SCX, TSPAN7, KIF5A, MAPT, RTN3, CALM2, RPL17P49, PIRT, RGS11, SLC5A7, SCG2, HAND2, DCX, FBLL1, CLASP2,
CPLX2, CHRNA3, APLP1, CNTNAP4, RUNDC3B, PHACTR3, CELF4, CELF5, GNAO1, MAGI2, TMEM59L, SERP2, GRIA2, JAKMIP1, HOXD3, NELL2, TOX2, DISP3, PIANP, MESP1, TTC9B, KCNH1, TRAPPC14, ENO2, DLGAP2,
BEX5, RND2, MAP6, DMRTC1, TDRKH, MIF, TMSB10, PPM1E, ATP11A, SNRPN, SLC30A10, ATP5F1E, RPL21P47, SH2D3C, AKR1B1P7, RP11-351O1.3, PRPH, SEPTIN6, HMX2, ACVR2B, TPPP, KIAA0408, KCNQ2, DLX5, ANK2,
HMSD, STMN2, NNAT, RP11-289K10.1, SUGT1P2, GMEB1, RPS15AP5, PRR36, SKP1, NONOP2, RPL30P2, RP11-530A18.1, MTMR6, FAM241B, SRP14, DIRAS2, RP11-715J22.1, KIF3C, BMERB1, JPT1, FAXC, NOL4L, RP11-1212A22.7, RIIAD1, MOAP1,
SARAF, PPP2R2B, ATXN10, TAGLN3, CDH9, DAP3P1, PLPPR2, C14orf132, OCIAD2, CACNG4, CHRNA7, KHK, ATP1A3, EPHA10, SSBP3, KMT5C, RAPGEF6, MAP1B, ATRNL1, PCDHA14, KCNQ5, OLFM1, SCG5, INA, EPHA5,
RP11-568J23.1, PGM2L1, HMGB1P28, MAP1LC3A, PTPRG, ZC2HC1A, ANKRD29, MYT1L, PHOX2B, CCDC171, CORO2B, H3-3A, CFL1, RP11-5P22.1, DYNLT1, RP11-147I3.1, ZFPL1, HDAC9, KIF3A, FMN2, NPM2, PCDHA12, CPNE8, CHRFAM7A, FAIM2,
PTH2R, RIMBP2, NOL3, CSNK1A1L, AMIGO1, L1CAM, TLCD3B, BICD1, RNF34, NDUFB6, NPDC1, SEZ6L, RAB3A, PGAP4, RNASEK-C17orf49, DUSP26, NCOA7, PSIP1, ASXL3, NYAP2, KCNIP1, DMRTC1B, ETFB, LRRC9, DIXDC1,
FRY, ARSD, REEP1, TBC1D30, CALM1P1, NSG1, KLHDC9, ZNF704, ZMIZ1, RLIMP1, CLDN19, LEPROTL1, RP11-124G5.1, CAMTA1, SCAMP5, MEN1, OBSCN-AS1, TRIM67, OLFM2, UNC79, XKR7, RASGEF1C, DNAJC6, RBMS3, CNTNAP2,
DTD1, DIRAS1, ELAC1, ALK, FSD1, DNAJB1P1, SYNGR3, RAMP1, SLC10A4, RP11-220D10.1, NPPA, SCN8A, CTRL, EVI5L, ZNF182, OSCP1, TMEM200C, CLGN, TNFSF11, SCN2A, CAMK1G, CLIP3, CYFIP2, TCEAL5, FNBP1L,
TCAF1, FGF13, SYBU, PPP1R3E, SNAP91, NDRG4, DCTN6, BMS1P13, KIF1A, CTNNA2, C19orf81, BASP1, GAL, RUSC1, ASPDH, LGI2, KIF21A, RAB33A, LUC7L3, BEX4, SYN1, CHGB, TRIM26BP, CFAP20, SYT4
